# regulation of lipid catabolic process

Organism: Arabidopsis thaliana
Source: Gene Ontology annotations
Aspect: biological process
Evidence codes: IGI genetic interaction; IMP mutant phenotype

Any process that modulates the frequency, rate, or extent of the chemical reactions and pathways resulting in the breakdown of lipids.

Genes annotated directly (3):
- PRT6 (proteolysis 6): acts upstream of or within, IMP PMID:19255443
- ATE1: acts upstream of or within, IGI with ATE2 PMID:19255443
- ATE2 (arginine-tRNA protein transferase 2): acts upstream of or within, IGI with ATE1 PMID:19255443

Further genes annotated to more specific terms (8):
- ABI4 (Integrase-type DNA-binding superfamily protein)
- AT1G13460 (Protein phosphatase 2A regulatory B subunit family protein)
- DAL1 (E3 Ubiquitin ligase family protein)
- DEG15 (protease-like protein)
- nMAT1 (Intron maturase, type II family protein)
- PMDH1 (peroxisomal NAD-malate dehydrogenase 1)
- PMDH2 (peroxisomal NAD-malate dehydrogenase 2)
- PP2A-2 (protein phosphatase 2A-2)

Identifier: GO:0050994
Synonyms: regulation of lipid breakdown; regulation of lipid catabolism; regulation of lipid degradation
Parent terms: is a regulation of catabolic process; is a regulation of lipid metabolic process
Regulates: regulates lipid catabolic process
Child terms with annotated genes: regulation of triglyceride catabolic process (2); regulation of fatty acid beta-oxidation (6); negative regulation of lipid catabolic process (1); positive regulation of lipid catabolic process (2)
